Oligospermia
Homo sapiens, Enrichr library GeDiPNet 2023

Set type: genes associated with a disease
Resource: http://gedipnet.bicnirrh.res.in/

Genes (35):
ADGRG2 ANTXR1 ARMC2 BRWD1 BSCL2 CATSPER1 CATSPER2 CDC14A CEP19 CFTR CGA CNBP DAZ1 DAZ2 DAZ3 DAZ4 DDX3Y DICER1 ESR1 FSHB HOXD13 LHCGR NOS3 NR0B1 NR3C1
PIWIL3 PIWIL4 PMFBP1 POC1A RBMY1A1 STRC SUN5 TPCN1 TSPY1 USP9Y
